Pantherophis vulpinus: curated Gene Ontology annotations
Source: UniProt-GOA
Evidence codes: ISS sequence or structural similarity

mitochondrial inner membrane (cellular component, GO:0005743)
- MT-CYB (Cytochrome b): located in, ISS
